# Sarcoplasmic Reticulum (GO:0016529)

Organism: Homo sapiens
Source: Enrichr library GO Cellular Component 2026
Set type: genes annotated to a Gene Ontology cellular component
Resource: http://www.geneontology.org/

Genes (50):
- AKAP6 (A-kinase anchoring protein 6)
- ANK3 (ankyrin 3)
- ASPH (aspartate beta-hydroxylase)
- ATP2A1 (ATPase sarcoplasmic/endoplasmic reticulum Ca2+ transporting 1)
- ATP2A2 (ATPase sarcoplasmic/endoplasmic reticulum Ca2+ transporting 2)
- ATP2A3 (ATPase sarcoplasmic/endoplasmic reticulum Ca2+ transporting 3)
- CASQ1 (calsequestrin 1)
- CASQ2 (calsequestrin 2)
- CCDC78 (coiled-coil domain containing 78)
- CHERP (calcium homeostasis endoplasmic reticulum protein)
- CLEC18B (C-type lectin domain family 18 member B)
- CMYA5 (cardiomyopathy associated 5)
- DHRS7C (dehydrogenase/reductase 7C)
- DMPK (DM1 protein kinase)
- FKBP1A (FKBP prolyl isomerase 1A)
- FKBP1B (FKBP prolyl isomerase 1B)
- FKBP1C (FKBP prolyl isomerase family member 1C)
- FSD2 (fibronectin type III and SPRY domain containing 2)
- GSTM2 (glutathione S-transferase mu 2)
- HAX1 (HCLS1 associated protein X-1)
- HRC (histidine rich calcium binding protein)
- ITPR1 (inositol 1,4,5-trisphosphate receptor type 1)
- ITPR2 (inositol 1,4,5-trisphosphate receptor type 2)
- ITPR3 (inositol 1,4,5-trisphosphate receptor type 3)
- JPH1 (junctophilin 1)
- JPH2 (junctophilin 2)
- JSRP1 (junctional sarcoplasmic reticulum protein 1)
- KLHL41 (kelch like family member 41)
- MRLN (myoregulin)
- NOS1 (nitric oxide synthase 1)
- NOS1AP (nitric oxide synthase 1 adaptor protein)
- PLN (phospholamban)
- RTN2 (reticulon 2)
- RYR1 (ryanodine receptor 1)
- RYR2 (ryanodine receptor 2)
- RYR3 (ryanodine receptor 3)
- S100A1 (S100 calcium binding protein A1)
- SLC30A7 (solute carrier family 30 member 7)
- SLN (sarcolipin)
- SRI (sorcin)
- STIM1 (stromal interaction molecule 1)
- STRIT1 (small transmembrane regulator of ion transport 1)
- SYNE1 (spectrin repeat containing nuclear envelope protein 1)
- SYNE2 (spectrin repeat containing nuclear envelope protein 2)
- THBS1 (thrombospondin 1)
- THBS4 (thrombospondin 4)
- TMEM109 (transmembrane protein 109)
- TMEM38A (transmembrane protein 38A)
- TMEM38B (transmembrane protein 38B)
- TRDN (triadin)
